Organism: Homo sapiens
Source: DisGeNET, all sources
Class: Disease or Syndrome

Score below 0.1, mostly text-mined (106):
TRPV1, OPN4, POU4F1, TNF, BDNF, CALCA, GDNF, NGF, NTF3, MAPK1, THY1, MCF2L2, ABCA1, PARP1, ANXA1, ARHGAP4, HCN2, TSPO, CALB2, CASP3, RUNX2, CBS, CDK5, CEBPB, CGA,
CGB3, COL11A2, CRYBB2, DBN1, RCAN1, EDNRA, EDNRB, ENO1, EPHB2, ESR1, FOLH1, GABPA, GFAP, GJA1, GRIN2A, GRIN2B, GRM5, HMOX2, HSF1, HSPA1A, HSPA1B, HSPA4, HTC2, IDE, KCNQ2,
MAOB, MMP9, MPZ, MYD88, MYOC, NFE2L2, NGFR, NOS1, NPR2, OPA1, OPRM1, PLXNA2, PMP22, PRKCA, MAPK3, PRNP, LGMN, CCL2, SFRP2, SLC6A1, SLC6A11, SLC6A13, SLN, SMARCA4, SNCG,
SYP, TAC1, TH, TLR4, TP53, VSNL1, ZIC2, PHOX2B, MSC, OPTN, GPHN, NES, CIC, TRAM1, TLX3, SLC25A37, KCNK10, KCNK13, SLC17A6, TET1, CGB5, CGB8, ATPSCKMT, TRPV3, OPN5,
METRNL, GNAT3, HCN1, MIR145, MIR155, LOC102724560

Disease: Myxoid cyst
UMLS: C1258666
